microRNA set: GO0033673 negative regulation of kinase activity
Species: Homo sapiens
Database: miEAA, miRWalk GO mature

microRNAs (32):
hsa-miR-383-5p hsa-miR-25-3p hsa-miR-190a-5p hsa-miR-218-5p hsa-miR-92b-3p hsa-let-7b-5p hsa-miR-26b-5p hsa-miR-320a-3p hsa-miR-484 hsa-miR-148a-3p hsa-miR-196b-5p hsa-let-7e-5p hsa-miR-193b-3p hsa-miR-1260b hsa-miR-296-5p hsa-miR-98-5p hsa-miR-145-5p hsa-miR-222-3p hsa-miR-15b-5p hsa-miR-181a-5p hsa-miR-24-3p hsa-miR-10a-5p hsa-miR-7-5p hsa-miR-128-3p hsa-miR-192-5p
hsa-miR-221-3p hsa-miR-374b-5p hsa-miR-335-5p hsa-miR-375-3p hsa-miR-15a-5p hsa-miR-33a-5p hsa-miR-196a-5p
